Organism: Mus musculus
Source: miEAA, GO Annotations indirect mature

microRNAs (20):
mmu-miR-212-3p, mmu-miR-136-5p, mmu-miR-329-3p, mmu-miR-466f-3p, mmu-miR-362-3p, mmu-miR-132-3p, mmu-miR-804, mmu-miR-379-5p, mmu-miR-298-5p, mmu-miR-1193-5p, mmu-miR-1839-5p, mmu-miR-669f-3p, mmu-miR-582-5p, mmu-miR-466i-3p, mmu-miR-15a-5p, mmu-miR-709, mmu-miR-34b-5p, mmu-miR-467f, mmu-miR-340-5p, mmu-miR-1967

microRNA set: cobalt ion transmembrane transporter activity (GO:0015087)
